Transcription factor: FOXI3 (forkhead box I3)
Species: Homo sapiens
Database: ChEA3 tissue library, colon
Content: genes co-expressed with the factor in samples of this tissue

Co-expressed genes (300):
LMOD3, RP11-24B13.2, CFAP206, RP11-484L7.1, CNDP1, BTBD7P1, UNC45B, RP11-217O12.1, EML6, OR4A49P, RP11-451G4.2, RP11-444E17.6, AOX3P, ASB15, TRPM8, GLB1L3, CCL16, OR4N2, RBM22P2, LCMT2, GABRG3, SLC24A2, KIN, ZNF716, ZNF826P,
GOLGA8IP, CDK4P1, SPATA4, ZYG11A, ATAD3C, SCRG1, ADGRD2, KCNH5, RP11-462B18.1, HNRNPA3P16, ETFBKMT, CFAP107, AC013470.8, MCF2L2, AP003068.18, CD300LD, CACNA1A, RP11-597G23.1, TBC1D7, FGF12, ZNF99, MORN3, GBP1P1, ZFP42, RP11-24M17.5,
PCDHGA10, KARS1P3, RP11-333E13.4, SLC25A48, CTCFL, ZNF626, RILPL1, ZKSCAN3, RP11-583F2.1, AL365202.1, RP11-294O2.1, SHOX, SLC26A5, SLC1A6, RNF168, OR10T1P, AC004159.1, SV2C, PCDHA4, OR8S1, CLLU1, ST8SIA5, SLC7A13, PGBD4, CIMIP5,
CNBD1, CASP14, SPATA17, GUSBP5, KIF6, EIF3KP3, PINLYP, PCDH15, TCAF2, CHRNB4, NR6A1, BSND, SV2B, PDE11A, TMPRSS12, RP1-272E8.1, RP11-38O23.4, AMER2, SEPTIN14, FAM151B, SPATA31A7, TCF23, CDH7, SLC36A3, ADAMTS16,
ORC6, CFAP251, SRARP, CRB1, SPMIP9, PLA2G4D, KCNA7, LRTM3, SFXN2, MARCKSL1P2, SLC22A2, AP006285.1, AP006285.2, TGM5, RP11-628J14.1, GRIK2, ZNF419, NDST4, RP1-217P22.2, FBXO15, MTCO3P21, PNLIPRP1, RP11-99A14.1, CTD-2267D19.7, CTD-2062F14.2,
ZNF493, RCN2, CYP4F8, PRDM14, GRM6, FAM9C, SNTG1, MROH2B, OPRM1, PLEKHD1, DNMT3A, EFCAB6, XKR5, MYO15A, CACNG8, TOGARAM2, SRD5A1, ERVW-1, CSMD2, CEP43, PLD5, AGBL1, GPR26, RP11-266L9.1, TMEM78,
PRR27, PSMC1P7, PSPN, ZNF667, TEX35, RP11-390M11.1, LINC02898, CACNB4, CEACAMP10, PKD1L2, SIGLECL1, MYL10, FBXO48, RP11-93O17.2, RP4-675G8.3, ZNF780A, ANKRD7, CFAP221, RP5-1000K24.2, SLC7A14, NABP1, CEP89, ZNF225, MGAT4C, LCTL,
SPTLC3, GPR137C, NXNL1, LRRC69, ANKRD20A8P, LUZP2, SULT1C5P, ADCY8, MTHFD2P1, CYP1A2, PPP5D1P, TPRXL, AVL9, CCDC144A, TMEM68, HSPE1P16, RFTN1P1, PTCHD3, MEMO1P5, NXNL2, RP11-536C10.26, PATE2, PCDHA9, DUXAP7, RP11-179A10.2,
BRINP1, CLN5, RP11-1E11.2, NOX5, CGA, CRPPA, SLITRK5, FPGT-TNNI3K, NEUROD1, MOBP, GYG2P1, LRRD1, RP11-762H8.2, RP11-58E21.1, ANKRD30A, L2HGDH, ZC3H11D, MDGA2, CFAP299, RP11-358L22.2, C2CD3, CTD-2206N4.4, YWHAQP5, KCTD19, ANKRD18B,
ASZ1, ZNF90P1, ZNF713, VWA3A, CYB5R5, OLA1P3, TMPRSS11B, STK31, TMEM213, RP11-805L22.2, APOOP1, KCNJ16, GNRHR2, HRH4, ERBB4, TECRL, TCTN1, GRM1, SPATA6L, PLCZ1, RP11-44F14.1, KRTAP9-6, OR7D2, TNFRSF9, RPS4XP5,
SCN3B, SEPTIN12, KCNJ14, EFCAB10, SLC36A2, EPPIN, SLC19A4P, NOS2P3, KLRD1, NPFFR1, DUSP13B, NANOGNB, COPS8P2, SLFN12L, ARPP21, KIR3DX1, C12orf60, FAM124A, LCLAT1, ZNF557, PPM1K, SSTR2, SEC14L6, C2orf81, CFAP69,
CPAMD8, RP11-484L7.2, NANOG, ZNF843, ZNF542P, LPIN1, RIPPLY3, ACTR3BP5, AP003385.2, RP11-809N15.3, HEPACAM, CNR2, FAM153B, PRND, RP11-74M13.4, RP11-606M12.1, RGSL1, ZNF568, CUBNP1, RGS22, RP5-859M6.1, TRAPPC3L, ZNF835, ZNF445, ARMC10
